environmentally induced seizures
Mus musculus (genes given as human orthologs), Harmonizome dataset MPO Gene-Phenotype Associations

seizure activity response due to changes in ambient habitat including room temperature, lighting, sounds, touching, and/ or moving cage (Mammalian Phenotype Ontology, MP_0009358)

Link: http://www.informatics.jax.org/searches/Phat.cgi?id=MP:0009358
Set type: phenotype
Association: gene-phenotype associations from phenotyping studies of knockout mice
Measurement: association by various assays depending on phenotype

Genes (28):
- MBP (myelin basic protein)
- THRB (thyroid hormone receptor beta)
- USF1 (upstream transcription factor 1)
- NRP2 (neuropilin 2)
- PAH (phenylalanine hydroxylase)
- CNTN5 (contactin 5)
- PLP1 (proteolipid protein 1)
- HDAC4 (histone deacetylase 4)
- KCNJ6 (potassium inwardly rectifying channel subfamily J member 6)
- SCN1A (sodium voltage-gated channel alpha subunit 1)
- SYNGAP1 (synaptic Ras GTPase activating protein 1)
- TECTA (tectorin alpha)
- LGI1 (leucine rich glioma inactivated 1)
- GNG3 (G protein subunit gamma 3)
- NDUFS4 (NADH:ubiquinone oxidoreductase subunit S4)
- SLC17A5 (solute carrier family 17 member 5)
- FYN (FYN proto-oncogene, Src family tyrosine kinase)
- TPP1 (tripeptidyl peptidase 1)
- UBE3A (ubiquitin protein ligase E3A)
- LHX6 (LIM homeobox 6)
- CA7 (carbonic anhydrase 7)
- SHANK3 (SH3 and multiple ankyrin repeat domains 3)
- ADGRV1 (adhesion G protein-coupled receptor V1)
- GABBR1 (gamma-aminobutyric acid type B receptor subunit 1)
- CNTNAP2 (contactin associated protein 2)
- SCN1B (sodium voltage-gated channel beta subunit 1)
- ATP1A3 (ATPase Na+/K+ transporting subunit alpha 3)
- FMR1 (fragile X messenger ribonucleoprotein 1)
